Motor Skills Disorders
Homo sapiens, Harmonizome dataset HuGE Navigator Gene-Phenotype Associations

Set type: phenotype
Association: gene-phenotype associations by automated GWAS curation
Measurement: genetic association by text-mining

Genes (7):
- ATP1A3 (ATPase Na+/K+ transporting subunit alpha 3)
- COMT (catechol-O-methyltransferase)
- LRRK2 (leucine rich repeat kinase 2)
- MAP2K5 (mitogen-activated protein kinase kinase 5)
- PRKN (parkin RBR E3 ubiquitin protein ligase)
- PTPN11 (protein tyrosine phosphatase non-receptor type 11)
- SOS1 (SOS Ras/Rac guanine nucleotide exchange factor 1)
